Organism: Homo sapiens
Source: ChEA3, GTEx co-expression library
Content: the 300 genes whose expression follows the factor's most closely across GTEx samples

Co-expressed genes (300):
TLR9, OPRL1, LINGO3, BID, CEP19, GLT1D1, PIK3CD-AS1, BASP1-AS1, TMEM121B, REM2, S1PR4, SLC25A44, NCF4-AS1, ICAM3, ST20, LAT2, TIPE2, RNF175, NFAM1, CYRIB, CCM2, ST3GAL2, PEAK3, SLC22A4, LY6G5C,
TMEM169, LRFN1, SNX11, NCF1C, FUT7, LILRA2, FRAT1, TRPM2, PTAFR, TREML2, QTGAL, LINC00528, B9D2, NCF1B, C16orf54, ARHGDIB, TIGD3, ZNF341, DHRS13, RCVRN, ABTB1, SPATA1, C3orf62, NLRP12, SOWAHD,
NLRC4, ARL11, DOK3, GRB2, SELPLG, KCNH7, HCG27, RINL, P2RY13, CORO1A, CEACAM4, NCF4, NFE4, RASGRP4, FPR1, LINC00877, BORCS8, NCF1, NFE2, UBXN2B, TASL, FLOT2, ORAI2, LINC01410, FCGR1BP,
LINC00862, SORL1, CLEC4E, CDC123, AOAH-IT1, TTC9C, SMAP2, CD53, IGSF6, SIRPB2, BATF, SENCR, MOB3A, GPR141, C5orf67, ALPL, RGS19, AP5B1, TLR8, C19orf38, LINC01271, LINC01270, VAV1, PLXNC1, IL17RA,
ALKBH4, ZDHHC18, C3orf86P, FRAT2, SEMA4A, SHKBP1, MSL3, LINC01353, SPI1, HCK, IFITM2, MYO1F, CARD8-AS1, HRH2, SLC31A2, SLC12A9, VIM-AS1, TNFRSF10C, GAPT, AQP9, EVI2B, SIGLEC5, TMEM91, XPO6, TLR6,
LINC02288, WAS, KBTBD7, MSRB1, INKA2, CSF2RA, SELL, VSIR, SIGLEC9, CXCR2, CSF3R, SLC68A1, ZNF467, AIM2, CFP, GPSM3, ZSWIM3, C10orf105, PIK3CG, TMEM81, PFKFB4, SUPT4H1, GPR132, TYROBP, CXCR1,
DPEP2, PPM1N, SNX20, LINC02285, GEMIN7-AS1, ARMH2, CIDEB, FCGR2A, ALOX5AP, NCF2, CNEP1R1, PPP1R3D, ANP32A, PIRAT1, FCGR1A, KCNE1, GMFG, FCER1G, MNDA, OLAH, APOBEC3A, PIK3CD, TLR5, FADD, RPS6KA1,
TMED8, SCNM1, CYB5R4, XKR8, MMP25, APBB1IP, TLR1, HCLS1, CLEC4A, BIN2, SNAI3-AS1, LCP1, CKLF, KCNG2, ADGRE2, KCNJ2, USP10, JAML, LY6G6F, VPS9D1, IMPDH1, TREML3P, KIAA0825, CLDN9, RLN3,
RHOG, LILRB3, CPPED1, MBOAT7, TBXAS1, A3GALT2, LINC01547, LIMD2, PTPN6, ZNF319, ACOT8, LINC00937, CST7, RARA-AS1, CYP1B1-AS1, PDE6H, ADAMTSL4-AS1, CEACAM21, RAB4B, ZNF746, CDKN2D, SLC19A1, PELATON, IL18RAP, KLF16,
ARHGAP30, LILRA1, PYCARD, FCHO1, RAC2, PTCRA, LILRA5, NMI, GRK6, ALOX5, FIG4, S100Z, ATP6V0B, GMIP, CASP5, ARHGAP9, LAPTM5, CYBC1, FGD3, AQP10, NAIP, AGTRAP, CCNJL, PSTPIP1, SCLT1,
PRR7, TRAPPC1, LILRA6, GTF2IP4, CYTH4, ANKRD55, SNX27, PREX1, CSF2RB, TAS2R40, LINC00593, LINC01907, AOC2, ARRB2, GPR27, CLRN1-AS1, JAK3, SLC12A5-AS1, LINC01506, ATP6V0D1, SIRPB1, RNASET2, LRRC4, RIPOR2, NPL,
CWF19L1, ADAM8, ARID3A, LIN37, COTL1, FFAR3, NINJ2, ZNF429, MXD3, OSCAR, IGFLR1, DYSF, SLC25A40, ZNF230, APAF1, LY96, SH2D4B, OR13A1, MCEMP1, NRBF2, NME8, RNASE6, GCM1, FFAR2, FGR

Transcription factor: NHLH1 (nescient helix-loop-helix 1)
